SPRYD3
Homo sapiens, miEAA, NPInter mature

microRNAs (12):
hsa-miR-1208, hsa-miR-1236-3p, hsa-miR-149-3p, hsa-miR-1976, hsa-miR-19a-3p, hsa-miR-19b-1-5p, hsa-miR-221-3p, hsa-miR-224-3p, hsa-miR-370-3p, hsa-miR-4308, hsa-miR-875-3p, hsa-miR-877-3p
